NONHSAG010760
Homo sapiens, miEAA, NPInter precursor

microRNAs (6):
hsa-mir-181d hsa-mir-194-2 hsa-mir-216b hsa-mir-32 hsa-mir-320a hsa-mir-421
